regulation of DNA metabolic process
Danio rerio, Gene Ontology annotations

Any process that modulates the frequency, rate or extent of the chemical reactions and pathways involving DNA.

Identifier: GO:0051052
Synonyms: regulation of DNA metabolism
Parent terms: is a regulation of nucleobase-containing compound metabolic process; is a regulation of macromolecule metabolic process
Regulates: regulates DNA metabolic process
Child terms with annotated genes: regulation of DNA recombination (28); regulation of DNA replication (20); regulation of DNA repair (41); regulation of telomere maintenance (12); negative regulation of DNA metabolic process (26); positive regulation of DNA metabolic process (30); regulation of mitochondrial DNA metabolic process (1); regulation of DNA double-strand break processing (1); regulation of DNA biosynthetic process (3)
Aspect: biological process
Evidence codes: IEA electronic annotation

Genes annotated directly (1):
- nfrkb (nuclear factor related to kappaB binding protein): involved in, IEA

Further genes annotated to more specific terms (82):
- uimc1 (ubiquitin interaction motif containing 1)
- esco2 (establishment of sister chromatid cohesion N-acetyltransferase 2)
- abraxas1 (abraxas 1, BRCA1 A complex subunit)
- pargl (poly (ADP-ribose) glycohydrolase, like)
- tp53 (tumor protein p53)
- wdr48b (WD repeat domain 48b)
- hdgfl2 (HDGF like 2)
- gmnc (geminin coiled-coil domain containing)
- rbbp6 (retinoblastoma binding protein 6)
- acd (ACD shelterin complex subunit and telomerase recruitment factor)
- pdgfba (platelet derived growth factor subunit Ba)
- terf2 (telomeric repeat binding factor 2)
- dek (DEK proto-oncogene)
- kmt5b (lysine methyltransferase 5B)
- timeless (timeless circadian clock)
- si:ch73-368j24.11 (si:ch73-368j24.11)
- igfbp2b (insulin like growth factor binding protein 2b)
- ctc1 (CST telomere replication complex component 1)
- skp2 (S-phase kinase-associated protein 2, E3 ubiquitin protein ligase)
- tnksb (tankyrase, TRF1-interacting ankyrin-related ADP-ribose polymerase b)
- si:ch73-368j24.12 (si:ch73-368j24.12)
- spire1a (spire-type actin nucleation factor 1a)
- igfbp2a (insulin like growth factor binding protein 2a)
- fam168a (family with sequence similarity 168 member A)
- slf1 (SMC5/6 complex localization factor 1)
- rnf169 (ring finger protein 169)
- mre11a (MRE11 homolog A, double strand break repair nuclease)
- atm (ATM serine/threonine kinase)
- zgc:110216 (zgc:110216)
- ufm1 (ubiquitin-fold modifier 1)
- parpbp (PARP1 binding protein)
- ticrr (TopBP1-interacting, checkpoint, and replication regulator)
- slx4 (SLX4 structure-specific endonuclease subunit homolog (S. cerevisiae))
- recql5 (RecQ helicase-like 5)
- tex15 (testis expressed 15, meiosis and synapsis associated)
- lig3 (DNA ligase 3)
- tinf2 (TERF1 (TRF1)-interacting nuclear factor 2)
- pds5a (PDS5 cohesin associated factor A)
- zgc:113263 (zgc:113263)
- tp53bp1 (tumor protein p53 binding protein, 1)
- pias4a (protein inhibitor of activated STAT, 4a)
- spire2 (spire-type actin nucleation factor 2)
- shld2 (shieldin complex subunit 2)
- e2f7 (E2F transcription factor 7)
- rtel1 (regulator of telomere elongation helicase 1)
- cgasa (cyclic GMP-AMP synthase a)
- babam2 (BRISC and BRCA1 A complex member 2)
- dbf4b (DBF4B-CDC7 kinase regulatory subunit)
- si:ch73-71d17.2 (si:ch73-71d17.2)
- hsf4 (heat shock transcription factor 4)
- rnf8 (ring finger protein 8, E3 ubiquitin protein ligase)
- mcidas (multiciliate differentiation and DNA synthesis associated cell cycle protein)
- e2f8 (E2F transcription factor 8)
- ylpm1 (YLP motif containing 1)
- whr1 (winged helix repair factor 1)
- cdt1 (chromatin licensing and DNA replication factor 1)
- si:ch211-127m7.2 (si:ch211-127m7.2)
- klhl15 (kelch like family member 15)
- polq (polymerase (DNA directed), theta)
- actr2a (actin related protein 2a)
- ppp4r3a (protein phosphatase 4 regulatory subunit 3A)
- ssbp1 (single-stranded DNA binding protein 1)
- firrm (fignl1 interacting regulator of recombination and mitosis)
- rnf168 (ring finger protein 168)
- si:dkey-23a13.17 (si:dkey-23a13.17)
- bkgd (beta-keto-L-gulonate decarboxylase)
- ino80 (INO80 complex ATPase subunit)
- pcna (proliferating cell nuclear antigen)
- h1l1 (H1 linker histone-like 1)
- babam1 (BRISC and BRCA1 A complex member 1)
- tipin (timeless interacting protein)
- mrnip (MRN complex interacting protein)
- ufl1 (UFM1-specific ligase 1)
- blm (BLM RecQ like helicase)
- helb (DNA helicase B)
- terf2ip (telomeric repeat binding factor 2, interacting protein)
- actr2b (actin related protein 2b)
- actl6a (actin like 6A)
- radx (RPA1 related single stranded DNA binding protein)
- obi1 (ORC ubiquitin ligase 1)
- dscc1 (DNA replication and sister chromatid cohesion 1)
- parga (poly (ADP-ribose) glycohydrolase a)
